Organism: Homo sapiens
Source: Harmonizome dataset COMPARTMENTS Curated Protein Localization Evidence Scores
Set type: cellular component
Association: protein-cellular component associations by integrating evidence from manual literature curation
Measurement: association by literature curation

Genes (17):
ATP5F1C ATP6V1H ATP5F1B ATP5F1D ATP5F1A ATP6V1A ATP6V1B1 ATP6V1B2 ATP6AP1 ATP6V1F ATP5F1EP2 ATP6V1C1 ATP6V1C2 ATP5F1E ATP6V1E2 ATP6V1E1 ATP6AP1L

Set: proton-transporting two-sector atpase complex, catalytic domain
A protein complex that forms part of a proton-transporting two-sector ATPase complex and catalyzes ATP hydrolysis or synthesis. The catalytic domain (F1, V1, or A1) comprises a hexameric catalytic core and a central stalk, and is peripherally associated with the membrane when the two-sector ATPase is assembled. (Gene Ontology, GO_0033178)
